norepinephrine metabolic process
Homo sapiens, Gene Ontology annotations

The chemical reactions and pathways involving norepinephrine, a hormone secreted by the adrenal medulla, and a neurotransmitter in the sympathetic peripheral nervous system and in some tracts in the central nervous system. It is also the demethylated biosynthetic precursor of epinephrine.

Identifier: GO:0042415
Synonyms: levarterenol metabolic process; levarterenol metabolism; noradrenaline metabolic process; noradrenaline metabolism; norepinephrine metabolism
Parent terms: is a catecholamine metabolic process
Child terms with annotated genes: norepinephrine biosynthetic process (5)
Aspect: biological process
Evidence codes: IBA biological aspect of ancestor; IDA direct assay; IEA electronic annotation; ISS sequence or structural similarity

Genes annotated directly (5):
- SULT1A4 (sulfotransferase family 1A member 4): involved in, IDA PMID:29524394
- SULT1A3 (sulfotransferase family 1A member 3): involved in, IDA PMID:29524394
- RNF180 (ring finger protein 180): involved in, IBA
- ATP7A (ATPase copper transporting alpha): involved in, ISS
- EDNRA (endothelin receptor type A): involved in, IEA

Further genes annotated to more specific terms (5):
- GATA3 (GATA binding protein 3)
- KL (klotho)
- DBH (dopamine beta-hydroxylase)
- INSM1 (INSM transcriptional repressor 1)
- TH (tyrosine hydroxylase)
